# cornification

Organism: Gallus gallus
Source: Gene Ontology annotations
Aspect: biological process
Evidence codes: IEA electronic annotation

A type of programmed cell death that occurs in the epidermis, morphologically and biochemically distinct from apoptosis. It leads to the formation of corneocytes, i.e. dead keratinocytes containing an amalgam of specific proteins (e.g., keratin, loricrin, SPR and involucrin) and lipids (e.g., fatty acids and ceramides), which are necessary for the function of the cornified skin layer (mechanical resistance, elasticity, water repellence and structural stability).

Genes annotated directly (1):
- CERS3 (ceramide synthase 3): involved in, IEA

Identifier: GO:0070268
Parent terms: is a programmed cell death; part of keratinization
